asbestosis
Drosophila melanogaster, Alliance of Genome Resources disease annotations

A pneumoconiosis caused by inhalation and retention of asbestos fibers.

Identifier: DOID:10320
Synonyms: Asbestoses; Idiopathic Interstitial Pneumonitis - from Asbestos Exposure; Pulmonary Fibrosis - from Asbestos Exposure
Parent terms: is a pneumoconiosis
Evidence codes: IEA electronic annotation

Associated genes (10):
- Cht11 (Chitinase 11): implicated via orthology, IEA based on CHIT1 (Hsa)
- phtm (phantom): marker via orthology, IEA based on CYP2E1 (Hsa)
- Cht8 (Chitinase 8): implicated via orthology, IEA based on CHIT1 (Hsa)
- Cht7 (Chitinase 7): implicated via orthology, IEA based on CHIT1 (Hsa)
- Jheh1 (Juvenile hormone epoxide hydrolase 1): implicated via orthology, IEA based on EPHX1 (Hsa)
- Nos (Nitric oxide synthase): marker via orthology, IEA based on Nos2 (Rno)
- Jheh2 (Juvenile hormone epoxide hydrolase 2): implicated via orthology, IEA based on EPHX1 (Hsa)
- Cyp303a1 (Cytochrome P450 303a1): marker via orthology, IEA based on CYP2E1 (Hsa)
- Cht10 (Chitinase 10): implicated via orthology, IEA based on CHIT1 (Hsa)
- Jheh3 (Juvenile hormone epoxide hydrolase 3): implicated via orthology, IEA based on EPHX1 (Hsa)
